Organism: Homo sapiens
Source: Rat Genome Database disease ontology annotations
Evidence codes: EXP inferred from experiment; IAGP association of genotype and phenotype

Genes annotated directly (1):
- TTR (transthyretin): EXP from CTD; IAGP from OMIM; IAGP from ClinVar PMID:10211412; 4 more

Disease: dystransthyretinemic hyperthyroxinemia
A hyperthyroxinemia that is characterized by an increased affinity for thyroxine (T4) by transthyretin in clinically euthyroid individuals and that has material basis in heterozygous mutation in the TTR gene on chromosome 18q12.
Identifier: DOID:0080219
Synonyms: DTTRH; dysprealbuminemic hyperthyroxinemia; dystransthyretinemic euthyroidal hyperthyroxinemia; euthryroidal hyperthyroxinemia 2
Parent terms: is a autosomal dominant disease; is a hyperthyroxinemia
